Compound: LESTAURTINIB
Species: Homo sapiens
Database: DGIdb

Targets (11):
- HTT (huntingtin): DTC
- LATS2 (large tumor suppressor kinase 2): inhibitor; GuideToPharmacology
- LATS1 (large tumor suppressor kinase 1): inhibitor; GuideToPharmacology
- JAK2 (Janus kinase 2): inhibitor; ChEMBL, JAX-CKB, TdgClinicalTrial
- NTRK1 (neurotrophic receptor tyrosine kinase 1): inhibitor; CIViC, ChEMBL, TdgClinicalTrial
- AR (androgen receptor): DTC
- NTRK2 (neurotrophic receptor tyrosine kinase 2): inhibitor; ChEMBL, TdgClinicalTrial
- RET (ret proto-oncogene): inhibitor; ChEMBL
- MTOR (mechanistic target of rapamycin kinase): DTC
- FLT3 (fms related receptor tyrosine kinase 3): inhibitor; CGI, CIViC, ChEMBL, DoCM, GuideToPharmacology, JAX-CKB, MyCancerGenome, TdgClinicalTrial
- NTRK3 (neurotrophic receptor tyrosine kinase 3): inhibitor; ChEMBL, TdgClinicalTrial
